Organism: Homo sapiens
Source: GenCC gene-disease validity submissions

Genes (2):
- SEPSECS (Sep (O-phosphoserine) tRNA:Sec (selenocysteine) tRNA synthase): supportive (autosomal recessive, Orphanet) PMID:20920667
- VPS53 (VPS53 subunit of GARP complex): supportive (autosomal recessive, Orphanet) PMID:24577744

Disease: progressive cerebello-cerebral atrophy
Identifier: MONDO:0016589
